Organism: Mus musculus
Source: Gene Ontology annotations
Aspect: biological process
Evidence codes: IEA electronic annotation; ISO sequence orthology; ISS sequence or structural similarity

Genes annotated directly: involved in, ISS; IEA; ISO (14):
- Anapc13 (anaphase promoting complex subunit 13)
- Anapc1 (anaphase promoting complex subunit 1)
- Anapc4 (anaphase promoting complex subunit 4)
- Cdc26 (cell division cycle 26)
- Anapc16 (anaphase promoting complex subunit 16)
- Itch (itchy, E3 ubiquitin protein ligase)
- Ubr4 (ubiquitin protein ligase E3 component n-recognin 4)
- Anapc7 (anaphase promoting complex subunit 7)
- Anapc2 (anaphase promoting complex subunit 2)
- Anapc5 (anaphase-promoting complex subunit 5)
- Cdc27 (cell division cycle 27)
- Cdc16 (CDC16 cell division cycle 16)
- Traf6 (TNF receptor-associated factor 6)
- Anapc10 (anaphase promoting complex subunit 10)

Genes annotated directly: involved in, ISS; ISO (5):
- Anapc11 (anaphase promoting complex subunit 11)
- Anapc15 (anaphase promoting complex C subunit 15)
- Cdc23 (CDC23 cell division cycle 23)
- Huwe1 (HECT, UBA and WWE domain containing 1)
- Ubr5 (ubiquitin protein ligase E3 component n-recognin 5)

GO term: protein branched polyubiquitination
A protein ubiquitination process in which ubiquitin monomers are attached to a protein, and then ubiquitin polymers are formed by linkages between lysine residues at various positions of the ubiquitin monomers, forming branched linkages, such as K11/K48- or K11/K63-linked chains.
Identifier: GO:0141198
Parent terms: is a protein polyubiquitination
